Transcription factor: ATF3 (activating transcription factor 3)
Species: Homo sapiens
Database: ChEA3 tissue library, innate immunity
Content: genes co-expressed with the factor in samples of this tissue

Co-expressed genes (300):
FNIP2 SAV1 RABGEF1 TICAM1 PIM3 PRKAG2 ETS2 TMEM217 MMP19 SPSB1 SMIM3 RIPK2 ZC3H12A ZBTB43 ICAM1 DYRK3 CDKN1A LRCH1 IL1RN AMPD3 CCRL2 PLK3 STX11 COQ10B SOCS3
LITAF NFKBIA PIM1 MAP2K3 NABP1 MAFK LRRFIP2 TRIM25 TNIP2 BAG3 SDC4 ZNF267 DDX60L TP53BP2 CH17-472G23.4 TIPARP KLF9 RELA GMEB2 ARID5A ARL8B IRAK2 STARD8 ANKLE2 GADD45B
NFKB2 SBK3 PTPN1 TRIP10 ZNFX1 MAMLD1 TNFAIP8 IL36RN ELOVL7 WI2-1896O14.1 F3 CHST7 SLCO4A1 ABL2 TJP2 INSIG1 BCL2A1 NRBP1 PPP3CC RHBDF2 EPOP MFHAS1 PPP1R15B TMEM185B TNFRSF10A
MB21D2 WTAP KMO SOD2 SNX9 IER3 HLX NRIP3 B4GALT5 PDE8A MAFF WBP4 SBNO2 LACTB ELL2 NFE2L2 NEURL3 LCP2 PTGES3P1 KRT8P45 EHD1 USP12 AP5B1 ZFYVE28 CCL3
PML CDKN2B ELK1 TLNRD1 JUNB YRDC TNFAIP3 HIVEP2 FKRP DCP1A HELZ2 ABI1 GSDME TRAF1 SQOR TGIF1 IER5 PLAUR PALM2AKAP2 RIPK1 ABCD1 CCL4 SERPINB2 PFKFB3 RP11-465B22.3
DENND2D ACTN2 DNAJB6 DNAJB9 BCAR3 N4BP2L1 GLA ABTB2 BATF2 SNN IL15RA GBP2 STRIP2 CD274 TBC1D22B ADORA2A CFAP99 SLC41A2 MICALL1 TMEM140 IL4R C11orf91 EMP1 ARL5B TMEM63B
RNF19B ANXA1 STX4 EPG5 APOL2 DUSP2 NDEL1 SPATA2 BCL2L1 ARFGAP3 SLAMF7 TNF NUMB UBE2D1 KLHL21 BTBD19 PNRC1 ELL UBE2Z GARIN4 CFLAR SLC25A28 STAT4 ELF4 DRAM1
IL6R STK17A CD83 ACOT9 LRP12 FAM107B NANS HES1 MAD2L1BP IL15 BANP GPR132 IL10 TRIM26 IRF1 OSER1 PRPF3 PANX1 RSAD2 ACSL1 STX5 FBXL12 LONRF3 C2orf76 KBTBD8
COXFA4L3 KRT8P42 CC2D1B CHMP4B RBBP8 ACOX3 BCL3 GJB2 CCDC9 RASL11A SLC19A2 RP11-443P15.2 TCHH CXCL2 XIRP1 ZNF277 GTF2B GCH1 MAP3K8 RP11-456P18.2 TRAF3IP2 NINJ1 OGFR ADA CEBPB
SRC NFKBIB C8orf76 CTNNBL1 SLAMF1 DNAJB5 APOL1 PDE4DIP SMS EREG CTD-3088G3.8 AIFM2 CD40 RHOC MSANTD3 TNFSF9 SIK3 ZNF274 TNFAIP2 AC013461.1 PARP12 MED15 RHEB PDGFB SHFL
NECTIN2 MGAT2 HCAR2 HES4 NIPAL4 LILRB3 NRP2 TNIP1 PLEKHM2 TDRD7 RYBP NFKBIZ PPTC7 IL19 EIF1B PHLDA2 GPAT4 FOSL2 KRTCAP3 TNIP3 SGPP2 RIPOR3 IL7 PTX3 RBM7
PNP SOCS1 MAFG CLCF1 TTC4 ASTL ZC3H12C STAT5A PHF11 BTG3 NAPA FICD TSLP PLEK PSEN1 CSRNP1 UPP1 PTGER2 DOT1L PBX4 RASGEF1B DDO ZBTB42 PDSS1 RBM22
